Organism: Homo sapiens
Source: Harmonizome dataset GO Biological Process Annotations 2023
Set type: biological process
Association: gene-biological process associations from curated gene annotations
Measurement: association by literature curation

Genes (54):
- ACTG1 (actin gamma 1)
- APC (APC regulator of Wnt signaling pathway)
- ARL2 (ARF like GTPase 2)
- CDH5 (cadherin 5)
- CHAF1B (chromatin assembly factor 1 subunit B)
- CLDN1 (claudin 1)
- CLDN10 (claudin 10)
- CLDN11 (claudin 11)
- CLDN12 (claudin 12)
- CLDN14 (claudin 14)
- CLDN15 (claudin 15)
- CLDN16 (claudin 16)
- CLDN17 (claudin 17)
- CLDN18 (claudin 18)
- CLDN19 (claudin 19)
- CLDN2 (claudin 2)
- CLDN20 (claudin 20)
- CLDN22 (claudin 22)
- CLDN23 (claudin 23)
- CLDN24 (claudin 24)
- CLDN25 (claudin 25)
- CLDN3 (claudin 3)
- CLDN4 (claudin 4)
- CLDN5 (claudin 5)
- CLDN6 (claudin 6)
- CLDN7 (claudin 7)
- CLDN8 (claudin 8)
- CLDN9 (claudin 9)
- DLG1 (discs large MAGUK scaffold protein 1)
- ECT2 (epithelial cell transforming 2)
- ESAM (endothelial cell adhesion molecule)
- FRMPD2 (FERM and PDZ domain containing 2)
- GRHL2 (grainyhead like transcription factor 2)
- ILDR1 (immunoglobulin like domain containing receptor 1)
- LOC100288814
- LSR (lipolysis stimulated lipoprotein receptor)
- MARVELD2 (MARVEL domain containing 2)
- MARVELD3 (MARVEL domain containing 3)
- MICALL2 (MICAL like 2)
- MPDZ (multiple PDZ domain crumbs cell polarity complex component)
- OCEL1 (occludin/ELL domain containing 1)
- OCLN (occludin)
- PAK2 (p21 (RAC1) activated kinase 2)
- PARD3 (par-3 family cell polarity regulator)
- PATJ (PATJ crumbs cell polarity complex component)
- PDCD6IP (programmed cell death 6 interacting protein)
- PECAM1 (platelet and endothelial cell adhesion molecule 1)
- POF1B (POF1B actin binding protein)
- RAB13 (RAB13, member RAS oncogene family)
- RAMP2 (receptor activity modifying protein 2)
- SF3B4 (splicing factor 3b subunit 4)
- SLC39A9 (solute carrier family 39 member 9)
- STRN (striatin)
- TBCD (tubulin folding cofactor D)

Gene set: tight junction assembly
The aggregation, arrangement and bonding together of a set of components to form a tight junction, an occluding cell-cell junction that is composed of a branching network of sealing strands that completely encircles the apical end of each cell in an epithelial sheet. (Gene Ontology, GO_0070830)
Link: http://amigo.geneontology.org/amigo/term/GO_0120192
